hereditary nonpolyposis colorectal cancer type 4
Mus musculus, Alliance of Genome Resources disease annotations

A Lynch syndrome that has material basis in heterozygous mutation in the PMS2 gene on chromosome 7p22.

Identifier: DOID:0070275
Synonyms: HNPCC4; LYNCH4; Lynch syndrome 4
Parent terms: is a Lynch syndrome
Evidence codes: IEA electronic annotation

Associated genes (1):
- Pms2 (PMS1 homolog2, mismatch repair system component): implicated via orthology, IEA based on PMS2 (Hsa)
